Organism: Homo sapiens
Source: MSigDB 2026.2.Hs, GO cellular component

Members (5):
- RAD17 (RAD17 checkpoint clamp loader component)
- RFC2 (replication factor C subunit 2)
- RFC3 (replication factor C subunit 3)
- RFC4 (replication factor C subunit 4)
- RFC5 (replication factor C subunit 5)

Set: GOCC_RAD17_RFC_LIKE_COMPLEX
Rad17 RFC-like complex
Exact source: GO:0031389
